Organism: Homo sapiens
Source: Harmonizome dataset NURSA Protein-Protein Interactions
Set type: interacting protein
Association: protein-protein associations by co-occurrence of proteins in complexes recovered using IP-MS
Measurement: protein complex by immuno-precipitation followed by mass spectrometry

Genes (5):
RAB5C, RTF2, H4C1, HS3ST3A1, XXYLT1

Gene set: PFAS
phosphoribosylformylglycinamidine synthase. Purines are necessary for many cellular processes, including DNA replication, transcription, and energy metabolism. Ten enzymatic steps are required to synthesize inosine monophosphate (IMP) in the de novo pathway of purine biosynthesis. The enzyme encoded by this gene catalyzes the fourth step of IMP biosynthesis. [provided by RefSeq, Jul 2008] (NCBI Entrez Gene Database, 5198)
Link: http://www.ncbi.nlm.nih.gov/gene/5198
